# TG(20:2n6/22:1(13Z)/22:6(4Z,7Z,10Z,13Z,16Z,19Z))

Organism: Homo sapiens
Source: Harmonizome dataset HMDB Metabolites of Enzymes
Set type: metabolite
Association: protein-metabolite associations by manual literature curation
Measurement: association by literature curation

Genes (34):
APOA1, APOA4, APOA5, APOB, APOC3, APOE, CD36, CEL, CES1, CETP, CPT1A, CPT1B, CPT2, DGAT1, DGAT2, LIPA, LIPC, LIPE, LIPF, LIPG, LPL, MGLL, MOGAT1, MOGAT2, MOGAT3,
MTTP, P4HB, PLB1, PNLIP, PNLIPRP1, PNLIPRP2, PNPLA3, PNPLA4, SLC27A1

Link: http://www.hmdb.ca/metabolites/HMDB53444
